GOBP_AMYLOID_BETA_FORMATION
Mus musculus, MSigDB 2026.2.Mm, GO biological process

amyloid-beta formation

Exact source: GO:0034205

Members (53):
Abca2, Abca7, Abcg1, Adam10, Aph1a, Aph1b, Aph1c, Apoa1, Apoe, App, Bace1, Bin1, Casp3, Chrna7, Clu, Csnk1e, Dyrk1a, Efna1, Epha4, Gdpd5, Gga3, Gsap, Gsk3a, Hap1, Ifng,
Ifngr1, Igf1, Lrrtm3, Ncstn, Ntrk2, Olfm1, Picalm, Pin1, Pin1rt1, Prnp, Psen1, Psen2, Psenen, Reck, Rela, Rock1, Rock2, Rps23rg1, Rtn1, Rtn2, Rtn3, Rtn4, Slc2a13, Sorl1, Sp1,
Spon1, Tmed10, Tnf
